# Pax5 (paired box 5) (part 4 of 6)

Organism: Mus musculus
Source: UniBind robust binding sites
Method: ChIP-seq peaks with a well-placed motif match, within 1000 bases of a transcription start site; from most of the collection's experiments

Genes with a site, most supported first, continued:
Zmym4, Zmym6, Gja4, Tlr12, Rnf19b, 1700086P04Rik, Nhsl3, Sync, Marcksl1, Iqcc, Txlna, Kpna6, Pum1, Sdc3, ENSMUSG00000070717, Taf12, Trnau1ap, Sesn2, Gm12981, Xkr8, ENSMUSG00000081647, Fam76a, Fgr, Ahdc1, Gpr3,
Nudc, Gpatch3, Dhdds, Zfp593, Aunip, Mtfr1l, Ldlrap1, Syf2, Rcan3, Cnr2, Lypla2, Hnrnpr, Luzp1, Kdm1a, Cdc42, Rcc2, Sdhb, Spen, Plekhm2, Ddi2, Fhad1, Pramel12, Dhrs3, Tnfrsf1b, Zfp984,
Gm20707, Miip, Fv1, 2510039O18Rik, Agtrap, Fbxo44, Fbxo2, Mtor, Rere, Errfi1, 1700045H11Rik, Dnajc11, Nol9, Tas1r1, Acot7, ENSMUSG00000098385, Gpr153, Tprg1l, Faap20, Fndc10, Vwa1, Mrpl20, 9430015G10Rik, Fam133b, Gm43017,
Pex1, Rbm48, Krit1, Ankib1, Cyp51, Gm29254, Gsap, Armc10, Fbxl13, Psmc2, Dnajc2, ENSMUSG00000086769, Abcb8, Tmub1, ENSMUSG00000105858, Agap3, ENSMUSG00000104190, Chpf2, Nub1, Gm26648, 2900005J15Rik, Xrcc2, Insig1, Gm26608, Ube3c,
Garem2, 3110082J24Rik, Selenoi, Gm9924, Nrbp1, Gm9970, AI839979, Yes1, Nkx1-1, Tnip2, Slc75a1, ENSMUSG00000080556, Acox3, Ablim2, Mrfap1, Crmp1, Zbtb49, Lyar, Bst1, ENSMUSG00000105459, 4930405L22Rik, Mir6417, Stim2, ENSMUSG00000097640, Tlr6,
Ube2k, Pds5a, ENSMUSG00000106768, Rbm47, Slc30a9, Nfxl1, Tec, Zar1-ps, Ociad1, Dcun1d4, Rasl11b, Chic2, Gm28865, Srd5a3, Tmem165, Clock, Gm7467, Cracd, ENSMUSG00000103529, Hopx, ENSMUSG00000087541, Polr2b, Noa1, Csn1s1, Utp3,
Grsf1, Dck, Cxcl2, Rchy1, Thap6, Cdkl2, Naaa, Mrpl1, Paqr3, ENSMUSG00000087786, Plac8, Cds1, Wdfy3, ENSMUSG00000106492, Arhgap24, Gm42619, Abcg3, Gbp8, Gbp9, Gm26519, Lrrc8c, Zfp326, Barhl2, ENSMUSG00000099061, Gm29464,
Glmn, Rpap2, Gm26692, ENSMUSG00000105421, Rpl5, A430073D23Rik, Chfr, Pgam5, Pole, Pxmp2, Ulk1, Mn1, Srrd, Hps4, 2900026A02Rik, Sart3, Iscu, Fam222a, Gltp, 2210016L21Rik, Acads, Unc119b, Cabp1, Dynll1, ENSMUSG00000086368,
Sirt4, ENSMUSG00000094377, ENSMUSG00000096243, ENSMUSG00000081282, Cit, Suds3, ENSMUSG00000086047, Rfc5, ENSMUSG00000086075, Fbxo21, ENSMUSG00000088085, Spring1, Rnft2, Ptpn11, Acad12, Acad10, Brap, Tctn1, Atp2a2, Kdm2b, Gm38102, Setd1b, AI480526, Vps37b, ENSMUSG00000106261,
Mphosph9, Mtrfr, Snrnp35, Gtf2h3, Eif2b1, Scarb1, ENSMUSG00000104932, Dhx37, Gm43752, Bri3bp, ENSMUSG00000098350, Glt1d1, Sfswap, ENSMUSG00000104873, Mmp17, Sumf2, Gusb, Auts2, Rcc1l, B230377A18Rik, Clip2, Gm42884, Rfc2, Tmem270, Cldn4,
Bud23, Dnajc30, Tmem120a, Styxl1, Mdh2, Myl10, Ap1s1, ENSMUSG00000106190, ENSMUSG00000106237, Epo, ENSMUSG00000081228, Zfp113, Cnpy4, Taf6, Adap1, Cyp2w1, Chlsn, Elfn1, Iqce, Gna12, ENSMUSG00000084934, Radil, Fbxl18, Zfp853, Zdhhc4,
ENSMUSG00000089889, Gm43397, Rac1, Cyth3, Bhlha15, Tecpr1, Gm43267, Atp5mf, Gtf3a, Flt3, Gm26597, Ubl3, Hmgb1, Pds5b, Vps50, Casd1, Sem1, Tmem168, ENSMUSG00000106871, Fam3c, Ndufa5, Kcp, ENSMUSG00000097137, Strip2, Ube2h,
1700095J07Rik, Klhdc10, Lrguk, Cnot4, Gm23435, Gm7492, Zc3hav1l, Parp12, 4930599N23Rik, Mkrn1, Gm10244, Ndufb2, Gm16272, Trbv1, Gm38276, Casp2, Gm21827, Tpk1, Rny1, Zfp786, Zfp746, Gimap6, ENSMUSG00000107574, Malsu1, Gsdme,
Hoxa10, Tax1bp1, Gm43966, ENSMUSG00000081872, Plekha8, Herc6, Fam13a, Gprin3, Snca, Mmrn1, Mad2l1, Gng12, ENSMUSG00000053442, Igkv4-92, Gm42542, Igkv4-58, Igkv5-48, Igkv8-30, Rpia, Eif2ak3, Krcc1, Mir8112, St3gal5, Vamp8, Tcf7l1,
Mrpl19, Hk2, Dok1, Mthfd2, Gm43890, Nagk, Dusp11, 4930553P18Rik, Anxa4, Aak1, 2610306M01Rik, Bmp10, H1f10, Gm5577, ENSMUSG00000106591, Rab7, Rpn1, Iqsec1, Ccdc174, Gm44712, Mrps25, Kbtbd8, ENSMUSG00000085413, Foxp1, Rybp,
Cntn6, Trnt1, Sumf1, Itpr1, Arl8b, Cpne9, Ogg1, Gm15492, Jagn1, Gm43963, Sec13, Mkrn2, Cxcl12, Zfp239, Fbxl14, Erc1, Ccdc77, Hdhd5, Phc1, Slc2a3, Foxj2, Gm26826, Vmn2r-ps34, Pex5, Lpcat3,
Atn1, Gm45234, Cdca3, Usp5, Zfp384, Ing4, Gm44597, Lpar5, Gapdh, Ndufa9, Ccnd2, Cracr2a, ENSMUSG00000056771, Itfg2, ENSMUSG00000107946, Clec2f, 2310001H17Rik, Cd69, Gm44239, Lrp6, Mansc1, Borcs5, Crebl2, Lockd, Fam234b,
H2aj, ENSMUSG00000105415, Strap, Mgst1, Plekha5, Aebp2, ENSMUSG00000087277, Gm44428, Gm43909, Ppfibp1, Mrps35, Ccdc91, ENSMUSG00000072660, Etfbkmt, Amn1, Gm21814, Myadm, Isoc2a, Zfp865, Gm5130, Zfp606, Gm4247, Zfp329, Zfp324, Zfp446,
Selenow, Bicra, Meis3, Dhx34, ENSMUSG00000108610, Gng8, Nova2, Ppm1n, ENSMUSG00000097266, Gm44698, Trappc6a, Bloc1s3, Gemin7, Zfp296, Apoc2, Kcnn4, Arhgef1, Pafah1b3, Lipe, 4732471J01Rik, Sertad1, Zfp780b, Eid2, Eid2b, Gm53047,
Pak4, Fbxo27, Mrps12, Sars2, Gm44702, Psmd8, Ppp1r14a, Dpf1, Zfp383, Zfp74, ENSMUSG00000063623, Zfp568, 1700020L13Rik, Wdr62, E130208F15Rik, Hspb6, Proser3, Mir9769, Tmem147, Tmem147os, Usf2, Gm17077, Fxyd5, Gramd1a, Lsm14a,
ENSMUSG00000108732, Pepd, Rhpn2, Nudt19, Zfp507, E130304I02Rik, Gm30684, Zfp788, Zfp141, Zfp175, Kcnc3, ENSMUSG00000109491, Zfp473, Atf5, Nup62, ENSMUSG00000109111, Lin7b, Kcna7, Bcat2, Tmem143, Syngr4, Kcnj11, Kcnc1, Nav2, Htatip2,
Gas2, Ube3a, Gm27252, Klf13, Tm2d3, Fam169b, ENSMUSG00000086628, Kif7, Idh2, Sema4b, Gm45206, Ttll13, Vps33b, Prc1, Rps17, Efl1, Saxo2, Gm39043, Hikeshi, Ccdc83, Crebzf, Ccdc90b, Gab2, Usp35, Kctd21,
Aqp11, ENSMUSG00000109149, Klhl35, Arrb1, Neu3, Rnf169, Lipt2, Kcne3, ENSMUSG00000110239, Gm45548, Inppl1, Lrrc51, Numa1, Stim1, Fhip1b, Gm45885, ENSMUSG00000086414, Snora3, Swap70, Usp47, Rras2, Xylt1, Gm45153, Arl6ip1, Gm45155,
Vps35l, ENSMUSG00000108979, Thumpd1, Lyrm1, Cog7, Gm44987, Gga2, Ndufab1, Prkcb, Tnrc6a, Arhgap17, Rabep2, Eif3c, Gm25579, Sgf29, 2510046G10Rik, Mapk3, Aldoa, Taok2, Kctd13, Sez6l2, Asphd1, Kif22, Zfp771, Sephs2,
Gm44729, Zfp768, Zfp747l1, Zfp764, Prr14, Phkg2, Gm28198, Bcl7c, Mir762, Stx4a, Zfp646, Pycard, Gm45205, Rusf1, Rgs10, Gm43580, Fgfr2, Chst15, Oat, Ctbp2, Uros, Bccip, Mki67, Ppp2r2d, Mapk1ip1,
Cfap46, Mtg1, Gm6376, Scgb1c1, C330022C24Rik, Gm45785, Pgghg, Tspan4, Polr2l, Ap2a2, Krtap5-4, Ctsd, Lsp1, Ascl2, Shank2, Ccnd1, Pex11g, Mcoln1, Stxbp2, Snapc2, Zfp958, ENSMUSG00000040467, Gm45045, Gm32540, Irs2,
ENSMUSG00000088641, Rasa3, Champ1, Fbxo25, Arhgef10, Gm16350, ENSMUSG00000098322, Agpat5, Nek5, Mrps31, Gm45453, Polb, Golga7, Gm45412, Fnta, Pofut3, Nrg1, Purg, Ubxn8, Gsr, Rbpms, Leprotl1, Ppp1r3b, Gm45469, Cldn23,
Lonrf1, Fgf20, Micu3, Mir7666, Pcm1, Frg1, Lrp2bp, Ankrd37, E030037K01Rik, Neil3, Vegfc, Fbxo8, Cep44, Cbr4, Ddx60, Gm45418, Nat2, Zfp930, Zfp868, Gmip, Lpar2, Pbx4, ENSMUSG00000079033, Slc25a42, Armc6,
Sugp2, Cope, Ddx49, Upf1, Klhl26, Uba52, Mpv17l2, ENSMUSG00000077563, Mir7067, Nr2f6, Babam1, Ankle1, Bst2, Mvb12a, Insl3, B3gnt3, Zfp617, Hsh2d, Klf2, Calr3, 1700030K09Rik, Sin3b, Hmox1, Mcm5, Lsm6,
Gypa, Gab1, ENSMUSG00000109587, Inpp4b, Elmod2, Clgn, Samd1, Il27ra, Gm37352, Gm45608, Cacna1a, Nfix, ENSMUSG00000087685, Gcdh, Mast1, Prdx2, Thsd8, Hook2, Tnpo2, Fbxw9, A230103J11Rik, Wdr83, Wdr83os, Vps35, Orc6,
Lonp2, Cbln1, Gm2694, Heatr3, ENSMUSG00000055968, Mir7071, Nkd1, Gm45641, Bbs2, ENSMUSG00000110524, Psme3ip1, Rspry1, Arl2bp, Polr2c, Adgrg1, Kifc3, Bean1, Cklf, Ces2h, Phaf1, B3gnt9, Tmem208, Fbxl9, Tppp3, Zdhhc1,
Enkd1, 4933405L10Rik, Mir7074, Dpep2nb, Dus2, Ddx28, Pla2g15, Slc7a6, Zfp90, Tango6, Sntb2, Vps4a, Gm16208, Cyb5b, Phlpp2, Gm17344, Sf3b3, Fcsk, Pdpr, ENSMUSG00000084808, Znrf1, Zfp1, Gabarapl2, Maf, Atmin,
Mlycd, Klhl36, Gse1, Foxf1, Klhdc4, Banp, Gm27011, Snai3, Ankrd11, 2810013P06Rik, Fanca, Dbndd1, Galnt2, Sprtn, Sipa1l2, Ntpcr, Gm45805, Gm31718, Cwf19l2, Casp1, Cep126, Gm7588, Gm47564, Endod1, Zfp266,
Olfm2, Eif3g, Cdc37, Qtrt1, Gm16853, Dock6, Plppr2, Zfp809, Gm38346, St3gal4, 4930581F22Rik, Tirap, Cdon, Chek1, Stt3a, Gm26787, Pknox2, Vwa5a, Zfp202, Gramd1b, Rnf26, Gm26737, Gm49380, Cbl, Hmbs,
Slc37a4, ENSMUSG00000110997, Cep164, Mir7087, Zpr1, Fdxacb1, Cfap68, Sik2, Fdx1, Npat, Atm, Idh3a, Dnaja4, Tspan3, Snupn, Man2c1, Man2c1os, Neil1, Prmt2ip, Scamp5, Fam219b, ENSMUSG00000097445, Cplx3, Edc3, Clk3,
Arid3b, Sema7a, Parp6, ENSMUSG00000074256, Tle3, Gm19208, Kif23, Smad6, ENSMUSG00000088988, Dis3l, Rab11a, Dennd4a, Ints14, Kbtbd13, Rasl12, Pif1, Pclaf, Dapk2, Rab8b, Rps27l, Vps13c, Ice2, Gm18587, Rnf111, Adam10,
Gm37660, Mns1, Ccpg1, Pierce2, Myo5a, Gm34829, ENSMUSG00000065037, C920006O11Rik, Slc17a5, Cd109, Senp6, Gm37307, Gm16202, Snx14, Snhg5, 9330159M07Rik, Gm26611, Morf4l1, Tbc1d2b, Plscr4, ENSMUSG00000102097, Pik3cb, Armc8, Stag1, Uba5,
Acad11, Poc1a, Acy1, Rad54l2, Tmem115, Zmynd10, Hyal3, Naa80, Sema3b, Gnai2, Camkv, Amigo3, Apeh, Gpx1, Gm37401, Usp19, Slc26a6, Pfkfb4, Gm38004, Smarcc1, Cspg5, Mir6236, Setd2, Nbeal2, Ccdc12,
Gm42470, Trank1, Gm43236, Exog, 4930516B21Rik, Scn11a, Slc25a38, Ccdc13, Gm47111, Snrk, Gm26797, Tmem42, Gm9856, Gm49323, Exosc7, Zdhhc3, Tmem158, Slc6a20b, Fyco1, Ccr1, Syp, Wdr45, Gm45208, Tfe3, Pim2,
Pqbp1, Gm6787, Rbm3, Rbm3os, Tbc1d25, Xk, Gm14515, Atp6ap2, 1810030O07Rik, AA414768, Cask, Slc9a7, Cdk16, Araf, Syn1, Uxt, A230072C01Rik, Nkrf, Zbtb33, Thoc2, Stag2, Slc25a14, Mbnl3, ENSMUSG00000087365, Mospd1,
Htatsf1, Ids, Zfp275, Arhgap4, Naa10, Mecp2, Flna, Rpl10, Tafazzin, Dnase1l1, Atp6ap1, Mpp1, Mtcp1, Brcc3, Cmc4, Tbl1x, Prrg1, Zfx, Pdzd11, Kif4, Slc7a3, Ogt, Cxcr3, Pin4, Phka1,
ENSMUSG00000081004, Rlim, 5530601H04Rik, Atrx, Atp7a, Cldn34c1, Cstf2, Zmat1, Slc25a53, Lhfpl1, Gnl3l, Tsr2, Huwe1, Ribc1, Smc1a, Tspyl2, Ubqln2, Prdx4, Sms, Sh3kbp1, Pdha1, Cdkl5, Syap1, Fancb, Mospd2,
Ofd1, Trappc2, Rab9, Egfl6, Gm15232, Tmsb4x, Msl3, Mid1, ENSMUSG00000102735, ENSMUSG00000102706, ENSMUSG00000098201, ENSMUSG00000088916, Cops5, Gm7634, Ly96, Tmem14a, Ogfrl1, Smap1, Prim2, 1700001G17Rik, Gm28306, Arhgef4, Smim39, Gm37506, Gm43213,
4930594C11Rik, Chst10, ENSMUSG00000102471, ENSMUSG00000102985, Il18r1, Il18rap, Slc67a2, Pou3f3, ENSMUSG00000060424, Gm20646, Gpr45, Poglut2, Bivm, Tmeff2, Mfsd6, Inpp1, Akap19, Ccdc150, Ankrd44, Sf3b1, Boll, ENSMUSG00000104310, Bzw1, Orc2, Gm15834,
Gm20257, Cflar, Mpp4, Ica1l, Abi2, Ino80d, Ino80dos, Adam23, ENSMUSG00000086836, Gm5255, Acadl, ENSMUSG00000094655, Igfbp2, Prkag3, Cdk5r2, Ankzf1, Atg9a, Dnajb2, Gm28294, Speg, Chpf, Tmem198, Irs1, Rhbdd1, Itm2c,
Armc9, Tex44, Nppc, Dis3l2, Chrng, Dgkd, Gm20528, Agap1, Gm9991, Gm37600, Hdac4, Kif1a, Stk25, Gm28536, Bok, D2hgdh, St8sia4, Gm37761, Macir, Pam, Cntnap5b, Tnfrsf11a, Gm37779, Insig2, Gm37174,
Mcm6, Pfkfb2, Gm37163, Il24, Mapkapk2, Eif2d, Fam72a, Avpr1b, Slc45a3, Gm29103, ENSMUSG00000088779, Gm37120, Klhdc8a, Gm15849, Tmcc2, Mdm4, Gm29257, Pik3c2b, Plekha6, Sox13, Atp2b4, Gm8618, ENSMUSG00000096712, Kdm5b, Syt2,
Gpr25, Lhx9, 2310009B15Rik, ENSMUSG00000065275, Dennd1b, Gm37045, Rgs18, Pla2g4a, Ivns1abp, ENSMUSG00000100954, Ncf2, Shcbp1l, Dhx9, Gm9530, Lhx4, Qsox1, Axdnd1, Ralgps2, ENSMUSG00000101905, Gm28694, 4930562F07Rik, Gm37729, Gm37634, Gm37638, Gm32569,
ENSMUSG00000088246, Nos1ap, Cfap126, Tomm40l, Klhdc9, Pex19, Kcnj10, Tagln2, Ifi206, Or10aa3, Or6k8, Fmn2, Akt3, Gm37280, Gm37033, Mixl1, Lefty2, Tmem63a, Wdr26, Enah, Fbxo28, Trp53bp2, ENSMUSG00000073482, Gm9722, Tgfb2,
Gm29491, Cenpf, Smyd2, Gm37432, Lpgat1, Gm10516, Gm37055, Hhat, Irf6, Lamb3, Hsd11b1, Camk1g, Gm38036, Gm21321, Pcmt1, Zc3h12d, Ust, Stxbp5, ENSMUSG00000112146, 4930598N05Rik, Fuca2, Abracl, Gm33056, ENSMUSG00000110958, Gm33728,
ENSMUSG00000097107, E030030I06Rik, Trmt11, Hint3, ENSMUSG00000111055, Rev3l, Traf3ip2os1, Gm8055, Gm31992, Ak9, Nr2e1, 1700027J07Rik, Crybg1, ENSMUSG00000075162, Popdc3, Gm15934, Popdc1, Gm47377, Gm26257, Ros1, ENSMUSG00000112376, Gja1, Serinc1, Gcc2, Sh3rf3,
ENSMUSG00000055958, P4ha1, ENSMUSG00000091941, Anapc16, Ascc1, Spock2, Vsir, Unc5b, Ppa1, Tspan15, Hnrnph3, Atoh7, Sirt1, ENSMUSG00000048185, Gm31763, Zfp365, ENSMUSG00000037747, Tfam, Specc1l, Ggt5, ENSMUSG00000055872, Gstt1, Mif, Derl3, Mmp11,
Prmt2, Trpm2, Dnmt3l, Pwp2, ENSMUSG00000112641, Cstb, Syde1, ENSMUSG00000112021, Tektl1, Plpp2, Hcn2, Prss57, Gm48495, Gm17134, Plppr3, Tmem259, Cnn2, Efna2, Apc2, Pcsk4, Reep6, Lmnb2, Gadd45b, ENSMUSG00000085779, Atcay,
ENSMUSG00000090230, Cactin, Gipc3, S1pr4, Gna15, Gm10778, Glt8d2, 1700028I16Rik, Nuak1, Gm47962, Pwp1, Gm15990, Gm19989, Igf1, Nup37, Parpbp, Washc3, Dram1, Scyl2, 1500026H17Rik, Cfap54, Lta4h, Amdhd1, Ccdc38, Nr2c1,
Cradd, Socs2, Nudt4, Eea1, Gm34574, Dusp6, Gm47627, Gm4781, Gm35722, Gm15666, Tmtc2, Gm15663, Pawr, Syt1, E2f7, Gm19005, Kcnc2, Cpsf6, Mdm2, Dyrk2, Tmbim4, Llph, Msrb3, ENSMUSG00000086522, Gns,
Rassf3, Srgap1, Atp23, Gm47972, Arhgef25, Kif5a, Mars1, Gm47200, Gli1, Stat6, Gm16229, Tac2, Naca, Spryd4, Pan2, Cnpy2, Ankrd52, ENSMUSG00000088393, Myl6, Mir6916, Ikzf4, Gm26876, Rab5b, Ormdl2, Sarnp,
ENSMUSG00000081208, Morc2a, Tug1, 4921536K21Rik, Dusp18, Slc35e4, Rnf215, Hormad2, Ascc2, Thoc5, H2az2, ENSMUSG00000081325, Etaa1, ENSMUSG00000086468, Cep68, Slc1a4, Lgalsl, Gm12037, ENSMUSG00000096061, Ugp2, Gm12043, Otx1, Tmem17, Gm12052, Fam161a,
Ahsa2, 1700030C12Rik, Gm47279, Bcl11a, ENSMUSG00000032985, Fem1al, Sptbn1, Gm8098, Acyp2, Chac2, Nsg2, Snrnp25, Rhbdf1, Hbq1b, Kcnip1, Dock2, Pttg1, Clint1, Cyfip2, Garin3, Gm12180, Gm16170, Gm12185, Or2v1, Mgat4b,
Adamts2, ENSMUSG00000085564, Zfp879, Zfp2, Col23a1, Nhp2, Xtbd1, Ube2b, Gm12204, Cdkl3, Fstl4, Zcchc10, Septin8, Kif3a, A430108G06Rik, Gm12214, Tnip1, Slc36a3os, Slc36a1, Cnot8, Mrpl22, Or2ab1, Trim11, 2310058D17Rik, Zkscan17,
4933439C10Rik, 1700007J10Rik, Med9, Med9os, Mir6921, Srebf1, Tom1l2, Drc3, Tmem11, Map2k3, Map2k3os, Usp22, Epn2, Pigl, ENSMUSG00000086674, Cox10, ENSMUSG00000087497, Stx8, Cfap52, Gm12305, Ccdc42, Borcs6, 9130213A22Rik, Cyb5d1, Naa38,
Atp1b2, Fxr2, Eif4a1, Spem3, Tmem95, Kctd11, Mir6924, Cldn7, Asgr2, Slc16a13, Bcl6b, Bacc1, Cxcl16, Zmynd15, Pld2, ENSMUSG00000072768, Gm12315, Rpain, Nup88, Derl2, Mis12, Wscd1, Pimreg, Ube2g1, Aspa,
Gm49340, Spata22, Hic1, Mir22hg, Prpf8, Mir3971, Crk, Tlcd3a, Nxn, Gosr1, Tmigd1, Slc6a4, Coro6, Git1, Trp53i13, Abhd15, Sez6, Flot2, Fam222b, Traf4, Nek8, Tlcd1, Rpl23a, ENSMUSG00000065676, Rab34,
Proca1, Aldoc, Nf1, Rab11fip4, Adap2, Rnf135, Rhot1, Slfn9, Slfn8, Slfn2, Slfn3, Rasl10b, Mmp28, Lhx1, Bcas3, Brip1, Brip1os, Med13, Septin4, Vezf1, ENSMUSG00000018378, ENSMUSG00000108634, 4930556N13Rik, Coil, Nog,
ENSMUSG00000085798, Pctp, Tmem100, Hlf, B230206L02Rik, Cacna1g, Xylt2, Gm11542, Col1a1, Samd14, Gm11513, Tac4, Nxph3, Gm37179, Pnpo, Sp6, Gm11532, Tbx21, Tbkbp1, Npepps, Gm11592, Pcgf2, Fbxo47, Gm11630, Cacnb1,
Gm11629, Gm20644, Grb7, Msl1, Wipf2, Igfbp4, Ccr7, Krt12, Eif1, P3h4, Klhl10, Hspb9, Rab5c, Ramp2, Becn1, Vat1, ENSMUSG00000065820, ENSMUSG00000085594, 4930417O22Rik, Mpp3, Atxn7l3, ENSMUSG00000086283, Gjc1, Rprml, Gm11659,
Itgb3, Mettl2, Gm11651, Map3k3, Cd79b, Ern1, Cep95, Ddx5, Bptf, Psmd12, Gm11674, ENSMUSG00000020624, Slc39a11, Cd300lf, Fdxr, Kctd2, Atp5pd, Nup85, Tmem94, Llgl2, Myo15b, Recql5, Sap30bp, Itgb4, Galk1,
Mrpl38, Acox1, Ten1, Cdk3, Evpl, Ube2o, Prcd, Snhg16, Snord1c, Snord1a, Snord1b, Mxra7, ENSMUSG00000098792, Sec14l1, Tmc6, Syngr2, Gm20708, Afmid, Tk1, Engase, Cbx2, Endov, A930037H05Rik, Nptx1, Rptoros,
ENSMUSG00000104657, Oxld1, Ccdc137, Mcrip1, Ppp1r27, Arhgdia, ENSMUSG00000102881, Pycr1, Myadml2, Myadml2os, Csnk1d, Fn3krp, Qtgal, Gm26520, Ncoa1, Gm46332, Pfn4, Fam228b, Fkbp1b, Ldah, Hs1bp3, Wdr35, Rad51ap2, Cyria, Ntsr2,
Kcnf1, Atp6v1c2, ENSMUSG00000113093, Gm21989, ENSMUSG00000116627, Taf1b, ENSMUSG00000066553, Rnaseh1, Slc26a4, Cdhr3, Ahr, Gm48236, Tspan13, Bzw2, Crppa, ENSMUSG00000091007, Scin, Gm47373, Nrcam, ENSMUSG00000112926, Scfd1, Coch, Snx6, Insm2, ENSMUSG00000065244,
Foxa1, Gemin2, Gm22973, Gm48366, Gm527, Lrr1, Klhdc1, 5830428M24Rik, Trim9, ENSMUSG00000112945, Gm48847, Frmd6, ENSMUSG00000113900, 4930404H11Rik, Rtn1, Gm33929, Akap5, ENSMUSG00000073000, Rab15, Plekhh1, Vti1b, Pcnx1, Dpf3, Riox1, Gm26571,
Dnal1, Pnma1, Ptgr2, Vrtn, Syndig1l, Ylpm1, Mir6938, ENSMUSG00000113249, Batf, Flvcr2, Tgfb3, Gstz1, Pomt2, Ism2, Snw1, Flrt2, Eml5, Tdp1, Gm37019, Prima1, Ifi27, Serpina3i, ENSMUSG00000097847, Cyp46a1, Gm16596,
Wars1, Wdr25, Begain, Rcor1, Cdc42bpb, Tnfaip2, Gm266, Gm48248, Ckb, Atp5mj, Rd3l, Kif26a, ENSMUSG00000113830, Jag2, Nudt14, ENSMUSG00000097476, Pacs2, Mta1, Crip1, Gm37944, Ighd, ENSMUSG00000092683, ENSMUSG00000092737, ENSMUSG00000104594, Ighv2-7,
Ighv9-1, Gm37838, Ighv9-4, ENSMUSG00000076688, Ighv1-49, Ighv1-58, Ighv1-64, ENSMUSG00000106325, Gm18340, Ighv8-13, Ighv1-78, Ighv1-82, Ighv1-84, ENSMUSG00000105605, Dync2i1, Ptprn2, ENSMUSG00000096107, Akr1e1, ENSMUSG00000094772, Gm24790, Larp4b, Gm36525, Lgals8, Gng4, Trgv4,
Epdr1, Zscan12, H3c11, H2bc22, H2ac22, ENSMUSG00000106281, H4c9, Gm48356, Vmn1r204, ENSMUSG00000104750, H4c8, Gm11335, H3c6, H2bc4, H2ac6, ENSMUSG00000104997, H3c3, H3c2, ENSMUSG00000106203, H4c2, ENSMUSG00000075029, 2610307P16Rik, Cdkal1, Exoc2, ENSMUSG00000056257,
A530084C06Rik, Gm6093, Gm47916, Nqo2, Slc22a23, Gm15908, Eci2, ENSMUSG00000114800, Rreb1, ENSMUSG00000098481, ENSMUSG00000114638, ENSMUSG00000100071, Tbc1d7, Gm47448, Gmpr, Cap2, ENSMUSG00000114752, Gm47523, Fam8a1, Tpmt, Kdm1b, Ptpdc1, Phf2, ENSMUSG00000086889, Card19,
Ippk, Gm47977, Fbxw17, Cks2, ENSMUSG00000092648, Gadd45g, Gm48623, Higd2a, Nop16, Gprin1, Tspan17, Unc5a, Nsd1, Mxd3, Grk6, Prr7, Fam193b, Tmed9, Gm47071, Neurog1, Gkap1, Kif27, Golm1, Ctla2a, Gm49391,
ENSMUSG00000076246, Zfp935, Prxl2c, Zfp712, ENSMUSG00000114516, Zfp458, Zfp874b, Zfp58, Zfp748, 9430065F17Rik, ENSMUSG00000044081, Zfp65, Zfp85, Zfp273, Ice1, Trip13, Brd9, Gm47467, Mctp1, Slf1, 2210408I21Rik, ENSMUSG00000114554, Adgrv1, Rps23, Aggf1,
Hmgcr, Gm5086, Gm35215, Bdp1, Smn1, Ocln, Marveld2, Ccdc125, Mast4, ENSMUSG00000047643, Ppwd1, Cenpk, Rnf180, 3830408C21Rik, Gm48876, Il6st, Fst, Gm47040, Parp8, Hcn1, Tmem267, 3110070M22Rik, Zbtb35, Gm21181, Gm48857,
Slc4a7, Lrrc3b, B230110C06Rik, Rpl15, Nkiras1, Ube2e1, Ube2e2, Gm48781, Nid2, Plau, Polr3a, Zmiz1, Gm47920, Gm47921, Slmap, Dennd6a, Cacna2d3, Actr8, ENSMUSG00000115311, Ccser2, Gm5204, Bmp4, Cdkn3, ENSMUSG00000115410, Gm18811,
Gch1, ENSMUSG00000021846, Naa30, Rnase10, Rnase12, Rnase4, Ang, Rnase6, Gm16617, Hnrnpc, Mettl3, Sall2, Trav13n-4, Traj44, Traj43, Mir6948, Slc22a17, Thtpa, Psme1, 2410022M11Rik, Gjb2, Cryl1, Ift88, Sap18, Mir3077,
Fgf9, Cab39l, Setdb2, ENSMUSG00000102151, Fam124a, Wdfy2, Mir8098, Defb47, Fdft1, Blk, Pinx1, Fzd3, Chrna2, Adra1a, Stc1, ENSMUSG00000114833, ENSMUSG00000114446, 9930012K11Rik, Bmp1, Npm2, Gfra2, Lpar6, Esd, ENSMUSG00000115092, Rgcc,
Kbtbd6, Pcdh17, ENSMUSG00000115821, Uchl3, ENSMUSG00000088971, Slain1, ENSMUSG00000093192, Gm48937, Slitrk5, Tgds, Gm22379, Dzip1, Zic2, 2610035F20Rik, Ptger4, Dnajc21, Rai14, 4930556M19Rik, Amacr, Npr3, 1700047G03Rik, Pdzd2, Gm4940, Trio, Dnah5,
Ankrd33b, Ropn1l, Gm49208, Sema5a, Snhg18, ENSMUSG00000115063, Laptm4b, Rida, Pop1, Gm34150, Ankrd46, Rims2, Zfpm2, Angpt1, ENSMUSG00000097805, Eny2, Nudcd1, Sybu, Utp23, Med30, Ext1, Samd12, Rnf139, Gm49356, Gm7708,
Lratd2, Phf20l1, ENSMUSG00000116289, Chrac1, Slc45a4, 4933427E11Rik, Jrk, Ly6a2, ENSMUSG00000068348, Mafa, Gsdmd, Pycr3, ENSMUSG00000116120, Nrbp2, Eppk1, Ppp1r16a, Lrrc14, Recql4, Lrrc24, C030006K11Rik, Zfp647, Rbfox2, Il2rb, Gm36738, Cdc42ep1,
Gga1, Mir6955, Sh3bp1, Gm49510, Ankrd54, Eif3l, Tmem184b, Kcnj4, Kdelr3, Tomm22, ENSMUSG00000064409, Gm16575, Nptxr, ENSMUSG00000116125, Tab1, Grap2, Sack1f, Sgsm3, Rangap1, Srebf2, Shisa8, Smdt1, Naga, Tcf20, Ttll12,
Sult4a1, Pnpla3, Mir6392, Phf21b, Wnt7b, AU022754, Ppara, Tafa5, Ttll8, Mapk11, Slc2a13, Lrrk2, ENSMUSG00000116190, Tmem117, Pced1b, Vdr, ENSMUSG00000089233, Adcy6, Cacnb3, Ddx23, Arf3, Gm49442, Prph, Troap, Gm34284,
C1ql4, Spats2, Bcdin3d, Racgap1, Gm49474, Dazap2, ENSMUSG00000097093, Galnt6, I730030J21Rik, AU021063, Pfdn5, Mir148b, Itga5, Zfp174, ENSMUSG00000085048, Crebbp, Tfap4, Vasn, Dnaja3, Anks3, Dnaaf8, Smim22, Rogdi, Ppl, Nagpa,
Gm1600, ENSMUSG00000088543, ENSMUSG00000115992, ENSMUSG00000076258, Zc3h7a, Snai2, Ube2v2, Pkp2, Yars2, Fgd4, Igll1, Mapk1, Sdf2l1, Ube2l3, Crkl, Lztr1, AA914427, Rtn4r, Ranbp1, Trmt2a, Gnb1l, Rtl10, Gp1bb, Cyp2ab1, ENSMUSG00000116808,
Fam131a, Igf2bp2, A230028O05Rik, Lrrc15, Gm49679, Tmem44, ENSMUSG00000116946, Bdh1, Gm15743, Gm46560, Dlg1, Meltf, Pigx, Cep19, ENSMUSG00000116957, Heg1, ENSMUSG00000116916, Umps, Gm15829, Polq, Ndufb4, B4galt4, Tigit, Zdhhc23, Btla,
Nectin3, Cip2a, Dzip3, Dcbld2, ENSMUSG00000086827, St3gal6, Ftdc2, Pros1, Zfp654, Chmp2b, Samsn1, Gm15555, Gm49604, Ncam2, Mir155, Usp16, Krtap13-24, Gm49708, Gm49709, Olig2, Olig1, Dnajc28, ENSMUSG00000098983, Mir802, ENSMUSG00000116927,
Sim2, Gm49620, Pigp, Ttc3, ENSMUSG00000116822, Get1, Pcp4, Rnaset2b, Gm49721, Rnaset2a, Gm49673, Sft2d1, 4930506C21Rik, Gm49987, Agpat4, C030013G03Rik, Slc22a1, Gm5165, Zfp677, Zfp51, Gm49691, Zfp820, Gm7072, Zfp944, Zfp758,
ENSMUSG00000098164, 6330415G19Rik, Tedc2, Mlst8, Nherf2, Tbl3, Ndufb10, Spsb3, Nubp2, Tsr3, Gnptg, Ube2i, Gm50025, Haghl, Fbxl16, Wdr24, Jmjd8, Gm20683, Wdr90, Cuta, Bak1, Lemd2, Grm4, Hmga1, Gm49774,
Bltp3a, Scube3, Mapk13, 1700030A11Rik, ENSMUSG00000117007, Cpne5, Mdga1, Zfand3, Gm50019, Glo1, Glp1r, ENSMUSG00000118284, Cbs, ENSMUSG00000084600, Cyp4f16, Zfp81, Zfp101, Tapbp, ENSMUSG00000092512, AA388235, Ring1, Mir219a-1, Gm26940, Mir219c, ENSMUSG00000092383,
Gm50336, H2-DMa, H2-Ob, H2-Eb2, Btnl1, Gpsm3, Gm20461, Fkbpl, Ehmt2, Neu1, Hspa1b, Hspa1l, Hspa1a, Mpig6b, Ly6g6c, Prrc2a, Gm17705, Mir6973a, H2-Q5, H2-Q6, Mucl3, Vars2, ENSMUSG00000092219, Gm20442, Atat1,
Gnl1, Prr3, H2-T24, H2-T13, ENSMUSG00000073405, BC023719, Gm20447, Rpp21, Gabbr1, ENSMUSG00000106106, 9130008F23Rik, Pla2g7, Spats1, Drc5, Hsp90ab1, Mymx, Mrpl14, Tmem63b, Dlk2, Cul9, Rrp36, Trerf1, Guca1b, Prickle4, Dazl,
Tbc1d5, Zfp119b, Mydgf, Plin3, Rpl36, Nrtn, Mllt1, Gm49887, Tnfsf14, Vav1, Gm49866, Txndc2, ENSMUSG00000117335, Akain1, ENSMUSG00000096988, ENSMUSG00000097282, Myom1, Ndc80, Mettl4-ps1, Spdya, Togaram2, Alk, ENSMUSG00000081492, Galnt14, Ehd3,
Slc30a6, Crim1, ENSMUSG00000117648, Heatr5b, Gpatch11, Qpct, Cyp1b1, Gemin6, Dhx57, Morn2, Tmem178, Cox7a2l, Mta3, Gm19696, ENSMUSG00000096415, Plekhh2, Lrpprc, C330024C12Rik, ENSMUSG00000117414, Msh2, Gm4832, ENSMUSG00000095624, Ppp1r21, Gm20939, Cul2,
Gm26865, Arhgap12, Gm18763, ENSMUSG00000094111, Mib1, Ttc39c, Gm50063, Rnf125, Garem1, 4930426D05Rik, Zscan30, Zfp35, Mir187, Polr2d, Gm26533, Wdr33, Wdr36, Camk4, ENSMUSG00000097710, Nrep, Gm10549, Gm50265, Pkd2l2, Brd8, Kif20a,
Cdc23, Cdc25c, ENSMUSG00000097755, Snhg4, Hbegf, Slc35a4, Apbb3, Ndufa2, Ik, ENSMUSG00000065145, Pcdhac1, Pcdhb22, Ndfip1, Rbm27, Gm4013, Hsd17b4, Prdm6, Gm50361, ENSMUSG00000088617, Gm50289, Lmnb1, Megf10, Slc12a2, Fbn2, Rbm22,
Ndst1, Hmgxb3, Slc26a2, Ppargc1b, Mir145a, Afap1l1, Gm50119, Gm50148, Mc4r, Prelid3a, ENSMUSG00000110211, ENSMUSG00000117889, Mex3c, Gm50168, Myo5b, ENSMUSG00000076229, ENSMUSG00000117754, Hdhd2, Katnal2, Slc14a1, Setbp1, Adnp2, Kcng2, D330025C20Rik, Sall3,
Gm27239, Gm50292, Mbp, Zfp236, 4930445N18Rik, Gm52988, Mrpl21, Ighmbp2, Ppp6r3, ENSMUSG00000117739, Ptprcap, Rps6kb2, Kdm2a, Lrfn4, Actn3, Zdhhc24, Bbs1, Dpp3, Peli3, Mrpl11, Cnih2, 4930481A15Rik, Fosl1, Gm31166, Frmd8,
Tigd3, Dpf2, Gm42067, Cdc42ep2, Ehd1, Gm14963, Rasgrp2, Nrxn2, Catsperz, Stip1, Plaat3, Wdr74, Polr2g, Ganab, Incenp, ENSMUSG00000118100, Gm50343, Fen1, Tmem258, Myrf, Cd5, Tmem109, ENSMUSG00000088598, Gm45116, Zfp91,
Gm44505, Psat1, Gm50277, Carnmt1, Pip5k1b, ENSMUSG00000117979, Smarca2, Gm9895, Jak2, Insl6, Brd10, Gm50373, Atad1, Stambpl1, Fas, Ch25h, Gm26902, Gm50257, Gm25611, Rpp30, Btaf1, Gm25268, Gm46649, Cyp2c37, Gm16470,
Gm27042, Hoga1, Avpi1, Crtac1, ENSMUSG00000092250, ENSMUSG00000117958, ENSMUSG00000117796, Sema4g, Lzts2, ENSMUSG00000100417, Elovl3, Gbf1, Actr1a, Wbp1l, Neurl1a, Mir8090, Cfap43, Gsto2, Xpnpep1, Gm30381, ENSMUSG00000088855, Acsl5, Vwa2, Afap1l2, Gm50271,
Vax1, Rab11fip2, ENSMUSG00000091378, Nanos1, Rpp38, Sephs1, Mcm10, Nudt5, Cdc123, Proser2, Echdc3, Usp6nl, ENSMUSG00000118578, Celf2, Gm23608, Itih5, Rsu1, Gm13270, Mir7655, Spag6, Enkur, Thnsl1, Spopl, Gm13415, Man1b1,
Dpp7, Sapcd2, Phpt1, Ajm1, Kcnt1, ENSMUSG00000086779, Notch1, Egfl7, Gm20532, Surf2, Surf1, Med27, Coq4, Cercam, Nup188, Dolk, Sh3glb2, Ier5l, Cdk9, Mir2861, Mir3960, Niban2, Gm13523, Lrsam1, Rpl12,
Angptl2, Ralgps1, ENSMUSG00000081421, Gm35202, Dab2ip, Ptgs1, Zbtb6, Rabgap1, Psmb7, Wdr38, ENSMUSG00000085755, Gm18791, Zeb2os, Rif1, Gm13521, Stam2, Fmnl2, Gm13546, Acvr1c, Ccdc148, Tanc1, Rbms1, Kcnh7, Cobll1, ENSMUSG00000086881,
Galnt3, Gm28638, Stk39, Spc25, Dcaf17, Mettl8, Dync1i2, Slc25a12, Cdca7, Chn1, Gm13652, ENSMUSG00000100303, Gm13670, Sestd1, Nup35, Zfp804a, ENSMUSG00000080979, Zswim2, Calcrl, Med19, Tmx2, Gm28635, Ypel4, Slc43a1, Slc43a3
